Organism: Mus musculus
Source: Mouse Genome Informatics, Mammalian Phenotype annotations of single-gene genotypes

Genes whose perturbation gives this phenotype (1):
- Far2 (fatty acyl CoA reductase 2): Far2<em1Akih>/Far2<em1Akih> PMID:35238077

Phenotype: abnormal tear film physiology
any functional anomaly of the thin acelullar fluid layer that covers the anterior surface of the mammalian eye and has a variety of constituents that are essential for the maintenance of the avascular transparent corneal epithelium; this film keeps the cornea wet, thus allowing gas exchange between the air and the epithelium, it cleans debris from the transparent surface, providing a clear optical path to the retina, and protects the ocular surface from invasion by bacteria and viruses; the tear film also provides essential metabolites such as retinol, which serves to preserve the transparent nature of the epithelium
Identifier: MP:0014132
Synonyms: abnormal precorneal film physiology
Parent terms: is a abnormal eye physiology
